Organism: Homo sapiens
Source: Harmonizome dataset GO Molecular Function Annotations 2015
Set type: molecular function

Genes (12):
AQP8, MIP, AQP2, AQP4, AQP6, AQP9, AQP7, AQP10, AQP5, AQP3, AQP1, PDPN

Gene list: water channel activity
Transport systems of this type catalyze facilitated diffusion of water (by an energy-independent process) by passage through a transmembrane aqueous pore or channel without evidence for a carrier-mediated mechanism. (Gene Ontology, GO_0015250)
Link: http://amigo.geneontology.org/amigo/term/GO:0015250
